SW1573
Homo sapiens, Harmonizome dataset Sanger Dependency Map Cancer Cell Line Proteomics

Link: https://cellmodelpassports.sanger.ac.uk/passports/SIDM01163
Set type: cell line
Association: gene-cell line associations by differential expression of genes across cell lines
Measurement: protein expression by mass spectrometry

Higher abundance (99):
AK6 ALB ANKLE2 ARNT BANP BAZ2A BCL2L15 BUD31 BYSL CBLL1 CCNB1 CDC42BPA CDCA3 CDS2 CLPP COG4 CPSF2 CRYZ DAP DHX57 DICER1 DIDO1 DNAJB2 DNMBP ELAC2
ENY2 EP400 EXOSC1 EXOSC2 EXOSC3 EXOSC7 FAM117B FAM169A FARP1 FAS GEMIN8 GPATCH11 HDAC7 IVNS1ABP KCMF1 KHDRBS1 KTI12 LIMA1 LOC105376797 LTV1 MACF1 MAPKAPK2 MID1 MRGBP MSH3
MSK32 NAA20 NEBL NKAP NOM1 NPM1 NR3C1 NSUN5 NT5DC3 PCBD1 PCBP1 PDLIM1 PLD2 PNO1 POM121C POP7 PPME1 PPWD1 PRPF4 PSMG2 PSPH PURA RAD23B RBBP5 RBM22
RFX1 SACK1G SAFB2 SF3B6 SGPL1 SMIM8 SPAST STX3 STXBP4 SUN5 TADA1 TAX1BP1 TCERG1 TGM2 TIMCC TIMM22 TMSB4Y TOR2A UAP1 USP37 USP39 VPS53 WDR33 XTBD1

Lower abundance (97):
- FKBP2 (FKBP prolyl isomerase 2)
- BID (BH3 interacting domain death agonist)
- DENND4C (DENN domain containing 4C)
- BDH2 (3-hydroxybutyrate dehydrogenase 2)
- COX11 (cytochrome c oxidase copper chaperone COX11)
- SFT2D3 (SFT2 domain containing 3)
- GSPT2 (G1 to S phase transition 2)
- ARIH1 (ariadne RBR E3 ubiquitin protein ligase 1)
- ECH1 (enoyl-CoA hydratase 1)
- ANK1 (ankyrin 1)
- IFIT3 (interferon induced protein with tetratricopeptide repeats 3)
- POLG2 (DNA polymerase gamma 2, accessory subunit)
- CTSC (cathepsin C)
- KMT2C (lysine methyltransferase 2C)
- D2HGDH (D-2-hydroxyglutarate dehydrogenase)
- SPI1 (Spi-1 proto-oncogene)
- ATP6V1E1 (ATPase H+ transporting V1 subunit E1)
- RAB9A (RAB9A, member RAS oncogene family)
- ZC3H11B (zinc finger CCCH-type containing 11B)
- RAB11B (RAB11B, member RAS oncogene family)
- MRM1 (mitochondrial rRNA methyltransferase 1)
- MIA2 (MIA SH3 domain ER export factor 2)
- ATP6V1D (ATPase H+ transporting V1 subunit D)
- LCOR (ligand dependent nuclear receptor corepressor)
- NCK1 (NCK adaptor protein 1)
- TLN2 (talin 2)
- MT-ATP6 (mitochondrially encoded ATP synthase 6)
- SMARCD2 (SWI/SNF related BAF chromatin remodeling complex subunit D2)
- LOC105377500
- PLEKHA1 (pleckstrin homology domain containing A1)
- HSD17B11 (hydroxysteroid 17-beta dehydrogenase 11)
- PIWIL1 (piwi like RNA-mediated gene silencing 1)
- RAB3GAP1 (RAB3 GTPase activating protein catalytic subunit 1)
- AAMDC (adipogenesis associated Mth938 domain containing)
- EHD3 (EH domain containing 3)
- EIF2B5 (eukaryotic translation initiation factor 2B subunit epsilon)
- RBM26 (RNA binding motif protein 26)
- TP53BP2 (tumor protein p53 binding protein 2)
- RECQL5 (RecQ like helicase 5)
- AKT2 (AKT serine/threonine kinase 2)
- RBM42 (RNA binding motif protein 42)
- PLEKHA5 (pleckstrin homology domain containing A5)
- CSPG4 (chondroitin sulfate proteoglycan 4)
- ARHGAP21 (Rho GTPase activating protein 21)
- CSF3 (colony stimulating factor 3)
- VMA22 (vacuolar ATPase assembly factor VMA22)
- GSTA3 (glutathione S-transferase alpha 3)
- MYO1D (myosin ID)
- CNOT12 (CCR4-NOT transcription complex subunit 12)
- LOC100129636
- UQCR11 (ubiquinol-cytochrome c reductase, complex III subunit XI)
- LMAN2L (lectin, mannose binding 2 like)
- LAMTOR2 (late endosomal/lysosomal adaptor, MAPK and MTOR activator 2)
- RAB8B (RAB8B, member RAS oncogene family)
- LAMP2 (lysosome associated membrane protein 2)
- FUCA2 (alpha-L-fucosidase 2)
- MTX1 (metaxin 1)
- AKAP8L (A-kinase anchoring protein 8 like)
- CCDC117 (coiled-coil domain containing 117)
- DNAJC10 (DnaJ heat shock protein family (Hsp40) member C10)
- SH3BGRL (SH3 domain binding glutamate rich protein like)
- CALR (calreticulin)
- RBMX2 (RNA binding motif protein X-linked 2)
- PRDX5 (peroxiredoxin 5)
- TAF7 (TATA-box binding protein associated factor 7)
- ZNF579 (zinc finger protein 579)
- DHRS7 (dehydrogenase/reductase 7)
- TIMM13 (translocase of inner mitochondrial membrane 13)
- ADD1 (adducin 1)
- GAP43 (growth associated protein 43)
- SEMA4B (semaphorin 4B)
- NCDN (neurochondrin)
- NFX1 (nuclear transcription factor, X-box binding 1)
- ASF1A (anti-silencing function 1A histone chaperone)
- ISYNA1 (inositol-3-phosphate synthase 1)
- ELP2 (elongator acetyltransferase complex subunit 2)
- CWF19L2 (CWF19 like cell cycle control factor 2)
- LAMTOR1 (late endosomal/lysosomal adaptor, MAPK and MTOR activator 1)
- ASAH1 (N-acylsphingosine amidohydrolase 1)
- STK26 (serine/threonine kinase 26)
- SERPINB9 (serpin family B member 9)
- LOXL4 (lysyl oxidase like 4)
- BLM (BLM RecQ like helicase)
- LRBA (LPS responsive beige-like anchor protein)
- KIF5C (kinesin family member 5C)
- ABCB7 (ATP binding cassette subfamily B member 7)
- AFG2A (AAA ATPase AFG2A)
- ETV6 (ETS variant transcription factor 6)
- FGF2 (fibroblast growth factor 2)
- CNNM4 (cyclin and CBS domain divalent metal cation transport mediator 4)
- LTN1 (listerin E3 ubiquitin protein ligase 1)
- ARL6IP5 (ARF like GTPase 6 interacting protein 5)
- GOLGA7 (golgin A7)
- KIFC3 (kinesin family member C3)
- EEF1E1 (eukaryotic translation elongation factor 1 epsilon 1)
- SCFD1 (sec1 family domain containing 1)
- TUSC2 (tumor suppressor 2, mitochondrial calcium regulator)
